Organism: Xenopus laevis
Source: Gene Ontology annotations
Aspect: biological process
Evidence codes: ISS sequence or structural similarity

Genes annotated directly (1):
- sike1.L (suppressor of IKBKE 1 L homeolog): acts upstream of or within, ISS

GO term: negative regulation of hippo signaling
Any process that stops, prevents, or reduces the frequency, rate or extent of hippo signaling.
Identifier: GO:0035331
Synonyms: negative regulation of hippo signaling pathway
Parent terms: is a regulation of hippo signaling; is a negative regulation of intracellular signal transduction
Regulates: negatively regulates hippo signaling
